Compounds and their targets, DrugCentral
Organism: Cryptococcus neoformans var. grubii

acetazolamide: Carbonic anhydrase 2 (CAN2; pKi 8; enzyme)
brinzolamide: Carbonic anhydrase 2 (CAN2; pKi 7.06; enzyme)
celecoxib: Carbonic anhydrase 2 (CAN2; pKi 5.51; enzyme)
dichlorphenamide: Carbonic anhydrase 2 (CAN2; pKi 5.92; enzyme)
dorzolamide: Carbonic anhydrase 2 (CAN2; pKi 5.08; enzyme)
ethoxzolamide: Carbonic anhydrase 2 (CAN2; pKi 7.06; enzyme)
mafenide: Carbonic anhydrase 2 (CAN2; pKi 4.73; enzyme)
methazolamide: Carbonic anhydrase 2 (CAN2; pKi 7.2; enzyme)
phenol: Carbonic anhydrase 2 (CAN2; pKi 4.59; enzyme)
sulfanilamide: Carbonic anhydrase 2 (CAN2; pKi 6.11; enzyme)
sulpiride: Carbonic anhydrase 2 (CAN2; pKi 6.09; enzyme)
tavaborole: Carbonic anhydrase 2 (CAN2; pKi 7.05; enzyme)
topiramate: Carbonic anhydrase 2 (CAN2; pKi 6.43; enzyme)
valdecoxib: Carbonic anhydrase 2 (CAN2; pKi 6.15; enzyme)
zonisamide: Carbonic anhydrase 2 (CAN2; pKi 6.01; enzyme)
